Organism: Drosophila melanogaster
Source: FlyBase phenotype annotations (phenotypic class, or the anatomical structure affected)

Genes whose perturbation gives this phenotype (1):
- Col4a1 (Collagen type IV alpha 1): Col4a1<DTS-L3> (heat sensitive) PMID:31623094; Col4a1<DTS-L2> (heat sensitive) PMID:31623094; Col4a1<DTS-L3> (heat sensitive) PMID:22037604; 6 more

Phenotype: common oviduct circular muscle cell
Muscle cell that is part of a striated array of circular muscle fibers forming an almost continuous sheet around the common oviduct (Miller, 1950; McQueen et al., 2022).
Identifier: FBbt:00003553
Parent terms: is a adult circular muscle cell; is a female-specific anatomical entity; part of common oviduct
